Organism: Rattus norvegicus
Source: Gene Ontology annotations
Aspect: biological process
Evidence codes: IBA biological aspect of ancestor; IEA electronic annotation; ISO sequence orthology; ISS sequence or structural similarity

Genes annotated directly (3):
- Cops5 (COP9 signalosome subunit 5): involved in, IEA; ISO
- Ficd (FIC domain protein adenylyltransferase): involved in, ISS; IBA; IEA; ISO
- Hspa5 (heat shock protein family A (Hsp70) member 5): involved in, ISO

Further genes annotated to more specific terms (8):
Agr2 Bfar Ddrgk1 Dnajb9 Pdia6 Tmbim6 Tmem33 Ufl1

GO term: regulation of IRE1-mediated unfolded protein response
Any process that modulates the frequency, rate or extent of the IRE1-mediated unfolded protein response.
Identifier: GO:1903894
Synonyms: regulation of endoplasmic reticulum unfolded protein response; IRE1 signaling; regulation of IRE1 branch of UPR; regulation of UPR signaling by IRE1 stress sensor
Parent terms: is a regulation of endoplasmic reticulum unfolded protein response
Regulates: regulates IRE1-mediated unfolded protein response
Child terms with annotated genes: negative regulation of IRE1-mediated unfolded protein response (7); positive regulation of IRE1-mediated unfolded protein response (2)
